# PRKD2 (protein kinase D2)

Organism: Homo sapiens
Source: KEA3, prePPI library
Content: binding partners predicted by PrePPI

Interacting proteins (396):
MYLK2, PXN, BTK, NTRK1, CAMK4, STK32C, DYRK1A, TESK2, MAPKAPK5, PAK1, PRKD2, SQSTM1, TRIB2, VRK3, EPHB6, ILK, NEK6, PRKD3, RHOF, EIF2AK2, CCNF, SH2B2, SRC, DDR2, NGDN,
FGFR4, PHKG2, NEK9, HCK, DAPK1, PHKG1, NEK8, PPP1R12C, MARK2, CDK10, PRKD1, TTBK2, DAPK2, RAF1, MAPK11, YWHAE, DDR1, NUMA1, APP, KDM4B, CSNK1A1, RAB24, LCK, RND2, NRBP1,
DYRK1B, JAK2, MAP3K13, PRKCH, CASK, PRKG2, PIM2, MAST2, CSNK1E, JAK3, PRKG1, STAT1, MAPKAPK2, INTS1, CHEK1, RARA, MAST1, NLK, TSSK4, ARAF, BMPR2, KIDINS220, WNK4, WNK2, TSSK2,
MAP3K12, ZAP70, GSK3B, CDK4, MAP2K6, MAPK12, CSNK1G2, GNAS, ULK1, EGFR, CCNB1, PRKCQ, CAMK2G, PRKCG, PRKAR2A, PKN3, GRK6, HUNK, DCLK2, CILK1, RXRA, TAOK2, YWHAB, PAK6, NEK11,
RFFL, PRKACA, TYK2, IKBKB, CDK2, TRIB1, HEY1, CDC42BPA, CAMK2B, GRK1, XPO1, CDK15, TNFRSF1A, MAPK3, SMAD3, SFN, PLK3, MAP3K21, AKT1, PTK2B, PAK4, CD44, MAP3K10, PML, PLCG1,
GLRX3, MAP3K1, MINK1, CDK5, RPS6KB1, MAP4K5, SNRNP70, ERN2, TNK2, ARHGAP27, PRKAR2B, DST, PRKAA2, ALK, TRIO, HSP90AB1, TESK1, ROR1, STK17A, PDPK1, PSKH1, NOTCH1, GAB3, PRKCI, MAPK15,
MAP2K2, SOCS3, MAPK4, MATK, MAP3K4, FGFR2, KSR1, MAP3K6, ERBB3, CCND2, CDK11B, SYT2, MAP3K14, GNAI2, CDKL2, PDGFRB, DAPK3, PRKAR1B, MAST3, SNRK, DMPK, PFDN1, GRIP1, MARK1, SMPD3,
STK40, BUB1B, OBSCN, RPS6KA6, PRKAA1, PKN2, OXSR1, KALRN, RHOA, RPS6KA4, RPS6KA2, PRKCB, PIM1, ULK4, CDK14, TP53, PDLIM7, MAPK6, RND1, YWHAQ, STK35, GSK3A, YWHAH, PDPK2P, CLK4,
BMX, MARK3, NGRN, NIM1K, AKT2, STK3, ABL2, GAK, SEC23IP, EP300, SCYL1, NEK3, CDK3, CLK3, MAP3K7, SIK3, ELAVL1, MARK4, CDK1, TSSK1B, CLK2, STAT5A, ANKRD65, PRKCA, PSG3,
MAP3K2, MYH9, MAP4K3, TGOLN2, RPS6KB2, MYO3B, CDC42BPG, CAMKK2, ITPR3, PRKX, CCND1, SIK1, LIMK2, NUAK1, CAMK1D, STK11, PTPN6, GORASP1, SYK, GRB2, NFKB2, TSC22D4, PKN1, HDAC5, MAP3K20,
MAK, SOCS1, LTK, HDAC4, LATS1, JAK1, ROCK1, STAT3, RPS6KA3, TRAF2, RARB, CDK9, INSR, MLKL, YWHAZ, NRK, PLK5, TTK, MAP2K1, FES, ITK, NFKBID, PRKCE, ULK2, CDK18,
GRK2, TSSK6, ESYT2, EPHA10, PAK2, PHYHIP, YWHAG, ARRB2, TEC, LYN, PKM, ERBB2, CAMK2D, TRIB3, CSNK2A2, KIT, PTPN3, SLK, MAP2K3, SGK3, SGK2, CAMKK1, MASTL, PTK7, IKBKE,
HSP90AA1, AKT3, IFNAR1, CSNK1D, FLT4, MAPK8, PSKH2, MAP3K8, LIMK1, AMHR2, MAPK13, DSTYK, CDK5R1, CDK5R2, CAMK2A, AURKA, PWWP2B, CAMK1, NUAK2, GRK5, STK10, MAST4, BLK, TGFBR1, MAPK9,
MYLK, RRBP1, BAG3, RIPK2, MAP3K3, MAPK10, CDK13, NPR1, HDAC1, MKNK1, ESR1, MTF2, MAP4K2, MTOR, CDK6, FYN, MAPK14, IRAK1, STK24, CSNK2A1, PRKCD, CNPPD1, LRRK1, CSK, MADD,
RET, SHC1, MAPK1, BCR, RIPK1, MAP3K5, PKMYT1, RIPK3, HIPK2, HDAC7, BMPR1B, ABL1, MAPK7, DCLK3, CIT, MAP4K1, VAV1, SGK1, RPS6KA1, IGF1R, CCNT1, MAPKAPK3, MKNK2, PRKCZ, CDC37,
LATS2, CCND3, STK25, PLK1, PRKACB, CCNE1, SRPK2, CHUK, AURKC, MAP2K7, PRKACG, MAP3K11, TRAF6, NCOR2, RAE1, TRIM28, PLK2, SPEG, STK4, AAK1, CDK11A
